Pyruvate decarboxylase deficiency
Homo sapiens, Enrichr library Rare Diseases AutoRIF Gene Lists

Set type: genes associated with a disease
Resource: https://amp.pharm.mssm.edu/geneshot/

Genes (144):
ABR, ACACB, ACAT1, ACE, AFP, ALDH7A1, AMELX, APOE, APP, BAD, BAX, BMAL1, BMP2, BMP7, BOLA3, BRAF, C2, CA2, CASP3, CCR4, CD46, CDK5, CDKL5, CFP, CIC,
CIT, CLC, CNP, CREB1, CREBBP, DBP, DCP2, DLAT, DLD, DLST, DROSHA, ECHS1, EDC4, EGFR, EXOSC3, F2, F3, FH, FIS1, FOS, G6PD, GCDH, GK, GLDC, GPD1,
HACL1, HFE, HIBCH, HIF1A, HK2, HLCS, HP, IBA57, IDE, INHA, KCNQ2, LDHB, LDHD, LIAS, LIPT1, LSM1, MAK, MCC, MCU, MOS, MPZ, MT-ATP6, MT-ND3, MTHFR, MTOR,
MYB, NAGS, NAV1, NDP, NDUFS4, NDUFS7, NDUFV1, NDUFV2, NES, NFU1, NQO1, OTC, PATL1, PCDH19, PDC, PDHA1, PDHA2, PDHB, PDHX, PDK1, PDK2, PDK3, PDK4, PDP1, PDP2,
PDX1, PGK1, PHEX, PKLR, PPM1K, PRKN, PTPN1, PTS, RHO, RPE, RPL13A, RRAGD, RUNX2, SCD, SCN1A, SCN2A, SCN8A, SCO2, SIRT1, SLC19A2, SLC19A3, SLC25A1, SLC2A1, SLC2A3, SLC39A8,
SLC5A6, SLC9A2, SLC9A6, SOD2, SP1, SPG7, SRSF2, STH, STXBP1, SUCLA2, SURF1, TAT, TBP, TFAM, TG, TOP2A, TYR, UCP2, VDR
